Gene list: negative regulation of cholesterol transport
Species: Homo sapiens
Database: Harmonizome dataset GO Biological Process Annotations 2015
Description: Any process that stops, prevents, or reduces the frequency, rate or extent of the directed movement of cholesterol into, out of or within a cell, or between cells, by means of some agent such as a transporter or pore. (Gene Ontology, GO_0032375)
Link: http://amigo.geneontology.org/amigo/term/GO:0032375
Set type: biological process

Genes (11):
ABCG5, ABCG8, APOA2, APOC1, APOC2, APOC3, EGF, NFKB1, PLA2G10, SHH, SREBF2
